Gene list: granulosa cell tumor
Species: Homo sapiens
Database: Enrichr library DisGeNET
Set type: genes associated with a disease
Resource: https://www.disgenet.org

Genes (52):
- AKT1 (AKT serine/threonine kinase 1)
- AMH (anti-Mullerian hormone)
- AR (androgen receptor)
- BCL2 (BCL2 apoptosis regulator)
- BCL2L1 (BCL2 like 1)
- BRD2 (bromodomain containing 2)
- CCND2 (cyclin D2)
- CTNNB1 (catenin beta 1)
- DAXX (death domain associated protein)
- EGFR (epidermal growth factor receptor)
- ERBB2 (erb-b2 receptor tyrosine kinase 2)
- ESR1 (estrogen receptor 1)
- ESR2 (estrogen receptor 2)
- FOXL2 (forkhead box L2)
- FOXO1 (forkhead box O1)
- FOXO3 (forkhead box O3)
- FSHR (follicle stimulating hormone receptor)
- FST (follistatin)
- GATA4 (GATA binding protein 4)
- GDF9 (growth differentiation factor 9)
- GNRHR (gonadotropin releasing hormone receptor)
- GPER1 (G protein-coupled estrogen receptor 1)
- HTRA3 (HtrA serine peptidase 3)
- INHA (inhibin subunit alpha)
- KDR (kinase insert domain receptor)
- KLK4 (kallikrein related peptidase 4)
- KRAS (KRas proto-oncogene, GTPase)
- LEPR (leptin receptor)
- LHCGR (luteinizing hormone/choriogonadotropin receptor)
- MAPK3 (mitogen-activated protein kinase 3)
- NOTCH4 (notch receptor 4)
- NR0B1 (nuclear receptor subfamily 0 group B member 1)
- PADI4 (peptidyl arginine deiminase 4)
- PGR (progesterone receptor)
- PKM (pyruvate kinase M1/2)
- PMS2 (PMS1 homolog 2, mismatch repair system component)
- PPP1R2C (PPP1R2 family member C)
- PTEN (phosphatase and tensin homolog)
- RUNX3 (RUNX family transcription factor 3)
- SMAD1 (SMAD family member 1)
- SMAD3 (SMAD family member 3)
- SMAD5 (SMAD family member 5)
- SMARCA4 (SWI/SNF related BAF chromatin remodeling complex subunit ATPase 4)
- SMARCB1 (SWI/SNF related BAF chromatin remodeling complex subunit B1)
- STAR (steroidogenic acute regulatory protein)
- TGFA (transforming growth factor alpha)
- TKTL1 (transketolase like 1)
- TNFSF10 (TNF superfamily member 10)
- TP53 (tumor protein p53)
- TSPY1 (testis specific protein Y-linked 1)
- VEGFA (vascular endothelial growth factor A)
- WNT4 (Wnt family member 4)
